H2AFY2
Homo sapiens, miEAA, NPInter mature

microRNAs (29):
hsa-miR-4328, hsa-miR-668-3p, hsa-miR-22-3p, hsa-miR-769-3p, hsa-miR-103a-2-5p, hsa-miR-34b-3p, hsa-miR-4290, hsa-miR-449c-3p, hsa-miR-26b-3p, hsa-miR-1225-3p, hsa-miR-505-3p, hsa-miR-130a-3p, hsa-miR-326, hsa-miR-365a-3p, hsa-miR-542-3p, hsa-miR-4323, hsa-miR-363-3p, hsa-miR-3138, hsa-miR-218-2-3p, hsa-miR-23b-3p, hsa-miR-4286, hsa-miR-148b-3p, hsa-miR-23a-3p, hsa-miR-3182, hsa-miR-92a-1-5p,
hsa-miR-498-5p, hsa-miR-330-3p, hsa-miR-548v, hsa-miR-4277
